Gene list: GOBP_REGULATION_OF_NERVOUS_SYSTEM_DEVELOPMENT
Species: Homo sapiens
Database: MSigDB 2026.2.Hs, GO biological process
Description: regulation of nervous system development
Exact source: GO:0051960

Members (341):
ABCC8, ADCY10, ADNP, AGRN, AMIGO1, ANAPC2, ANKRD27, ANXA2, APPL2, ARHGAP4, ARHGEF2, ARMCX5-GPRASP2, ASCL1, ASCL2, ATOH1, B2M, BAIAP2, BCL11A, BDNF, BHLHE40, BHLHE41, BIN1, BMAL1, BMP2, BMPR2,
CAMK2B, CAPRIN1, CAPRIN2, CBLN1, CCL11, CDH1, CDH2, CDK18, CDKL3, CDKL5, CERS2, CHODL, CLCF1, CLCN2, CLSTN1, CLSTN2, CLSTN3, CNTF, CNTFR, CST7, CTNNB1, CUL7, CUX1, CUX2, CX3CL1,
CX3CR1, CXCL12, CXCR4, DAAM2, DAG1, DBN1, DCC, DCT, DHX36, DICER1, DIP2B, DISC1, DKK1, DLG4, DLG5, DLL1, DOCK7, DPYSL5, DRD2, DRD3, DSCAM, DUSP10, DYNLT1, E2F1, EEF2K,
EFNA5, EFNB3, EGR2, EIF2AK3, ELAPOR2, EPHA4, EPHA7, EPHB1, EPHB2, EPHB3, F2, FBXW8, FEZF1, FEZF2, FGF13, FMR1, FXR1, FXR2, FZD3, FZD4, GBX1, GBX2, GDI1, GDPD2, GFAP,
GHRL, GOLGA4, GORASP1, GPER1, GPRASP3, GRID2, GRM5, HAP1, HELT, HES1, HES2, HES3, HES5, HES6, HES7, HEY1, HEY2, HEYL, HLTF, HMGB2, HOOK3, ID2, IDH2, IFNG, IGDCC4,
IGF1, IL1B, IL1RAP, IL1RAPL1, IL34, IL6, IQSEC2, ISLR, ISLR2, ITGAX, JAM2, JUP, KDM1A, KHDC3L, KIAA0319, KIF14, KIT, L1CAM, LDLR, LEF1, LGI4, LHX2, LIG4, LIMK1, LPIN1,
LRP2, LRP4, LRP8, LRRC4B, LRRC4C, LTA, LYN, MACF1, MAG, MAP1B, MAP2, MAP3K13, MAP6, MAPRE3, MAPT, MBD1, MCF2, MDK, MEGF8, MEST, METRN, MIR125B1, MIR137, MIR142, MIR146A,
MIR181B1, MIR181C, MIR221, MIR222, MME, MT3, MYB, MYRF, NAP1L1, NCMAP, NEGR1, NEURL1, NF1, NF2, NKX6-2, NLGN1, NLGN2, NLGN3, NOG, NOS1, NOTCH1, NPTN, NR1D1, NRDC, NRP1,
NRXN1, NSUN5, NTN1, NTRK2, NUMB, NUMBL, OBSL1, OPRM1, OXT, PAFAH1B1, PAK1, PARD3, PARP6, PAX6, PCM1, PER2, PITX3, PLAG1, PLXNB1, PLXNB2, PLXNB3, PLXNC1, PLXND1, POU4F2, PPP1CC,
PRKCA, PRKCH, PRKCI, PRMT5, PRTG, PRUNE1, PTEN, PTN, PTPN13, PTPRD, PTPRS, PTPRZ1, QKI, RAB21, RAPGEF2, RARA, RASSF10, RELN, REST, RGMA, RGS14, RLIM, RNF10, RNF220, RNF6,
ROBO1, ROBO2, ROBO3, RTN4, RTN4R, RUFY3, S100A10, S100B, SEMA3G, SEMA4A, SEMA4D, SEMA5A, SEMA6C, SEMA6D, SEMA7A, SERPINE2, SERPINF1, SHANK3, SHOX2, SHTN1, SIRT2, SKI, SKIL, SLC30A1, SLC7A5,
SLIT1, SLIT2, SLITRK1, SLITRK2, SLITRK3, SLITRK4, SLITRK5, SLITRK6, SMARCD3, SMURF1, SNW1, SORL1, SOX10, SOX11, SOX8, SPEN, SPINT1, SPP1, SRPX2, SS18L1, ST8SIA2, STAU2, SYNDIG1, SYT4, TBC1D24,
TENM4, TGFB1, TGM2, THBS2, THY1, TLR2, TMEM98, TNF, TNFRSF1B, TNFRSF21, TPPP, TRAK1, TRAK2, TREM2, TRIM11, TRIM32, TRIM46, TRPC5, TRPV2, TSPO, TTBK1, TWF2, ULK1, ULK2, VEGFA,
VIM, VSTM5, WDR62, WNT2, WNT3, WNT3A, WNT5A, WNT7A, YAP1, YTHDF2, YWHAH, ZFYVE27, ZNF335, ZNF365, ZNF488, ZPR1
